Organism: Homo sapiens
Source: Harmonizome dataset Reactome Pathways 2024
Set type: pathway
Association: protein-pathway associations from curated pathways
Measurement: association by literature curation

Genes (48):
- TUBB8 (tubulin beta 8 class VIII)
- GJB3 (gap junction protein beta 3)
- GJA10 (gap junction protein alpha 10)
- GJD3 (gap junction protein delta 3)
- TUBA4B (tubulin alpha 4b)
- GJB5 (gap junction protein beta 5)
- GJA9 (gap junction protein alpha 9)
- ACTG1 (actin gamma 1)
- TUBA8 (tubulin alpha 8)
- TUBA4A (tubulin alpha 4a)
- TUBB6 (tubulin beta 6 class V)
- AP2M1 (adaptor related protein complex 2 subunit mu 1)
- ACTB (actin beta)
- TUBA3C (tubulin alpha 3c)
- TUBB2A (tubulin beta 2A class IIa)
- TUBB4B (tubulin beta 4B class IVb)
- TUBAL3 (tubulin alpha like 3)
- DNM1 (dynamin 1)
- DNM2 (dynamin 2)
- DAB2 (DAB adaptor protein 2)
- TUBB1 (tubulin beta 1 class VI)
- TUBB3 (tubulin beta 3 class III)
- GJD4 (gap junction protein delta 4)
- GJB6 (gap junction protein beta 6)
- GJD2 (gap junction protein delta 2)
- CLTC (clathrin heavy chain)
- GJA8 (gap junction protein alpha 8)
- CLTCL1 (clathrin heavy chain like 1)
- MYO6 (myosin VI)
- GJA4 (gap junction protein alpha 4)
- GJB1 (gap junction protein beta 1)
- CLTA (clathrin light chain A)
- GJC1 (gap junction protein gamma 1)
- GJB2 (gap junction protein beta 2)
- TUBB2B (tubulin beta 2B class IIb)
- TUBB8B (tubulin beta 8B)
- TUBA1A (tubulin alpha 1a)
- GJB7 (gap junction protein beta 7)
- TUBB4A (tubulin beta 4A class IVa)
- GJA1 (gap junction protein alpha 1)
- GJA5 (gap junction protein alpha 5)
- TUBA1B (tubulin alpha 1b)
- TUBA1C (tubulin alpha 1c)
- TUBA3E (tubulin alpha 3e)
- GJA3 (gap junction protein alpha 3)
- GJB4 (gap junction protein beta 4)
- GJC2 (gap junction protein gamma 2)
- CLTB (clathrin light chain B)

Gene set: Gap junction trafficking
Link: https://reactome.org/PathwayBrowser/#/R-HSA-190828
